Organism: Homo sapiens
Source: DisGeNET, curated associations
Class: Disease or Syndrome

Associated genes (31):
- TRPM7 (transient receptor potential cation channel subfamily M member 7): score 0.50; CTD, ORPHANET; 0 papers
- SOD1 (superoxide dismutase 1): score 0.33; CTD; 25 papers
- C9orf72 (C9orf72-SMCR8 complex subunit): score 0.31; CTD; 1 papers
- CFAP410 (cilia and flagella associated protein 410): score 0.30; CTD; 1 papers
- CD40LG (CD40 ligand): score 0.30; CTD; 1 papers
- DPP6 (dipeptidyl peptidase like 6): score 0.30; CTD; 1 papers
- FUS (FUS DNA/RNA binding protein): score 0.30; CTD; 1 papers
- GFAP (glial fibrillary acidic protein): score 0.30; CTD; 1 papers
- GSR (glutathione-disulfide reductase): score 0.30; CTD; 1 papers
- GSTP1 (glutathione S-transferase pi 1): score 0.30; CTD; 1 papers
- MOBP (myelin associated oligodendrocyte basic protein): score 0.30; CTD; 1 papers
- NEK1 (NIMA related kinase 1): score 0.30; CTD; 2 papers
- PLA2G4A (phospholipase A2 group IVA): score 0.30; CTD; 1 papers
- PON1 (paraoxonase 1): score 0.30; CTD; 1 papers
- PTGS2 (prostaglandin-endoperoxide synthase 2): score 0.30; CTD; 2 papers
- ATXN2 (ataxin 2): score 0.30; CTD; 1 papers
- SLC1A2 (solute carrier family 1 member 2): score 0.30; CTD; 1 papers
- SLC6A1 (solute carrier family 6 member 1): score 0.30; CTD; 1 papers
- SOD2 (superoxide dismutase 2): score 0.30; CTD; 1 papers
- TP53 (tumor protein p53): score 0.30; CTD; 1 papers
- SQSTM1 (sequestosome 1): score 0.30; CTD; 1 papers
- OPTN (optineurin): score 0.30; CTD; 2 papers
- SIGMAR1 (sigma receptor chaperone 1): score 0.30; CTD; 1 papers
- PARK7 (Parkinsonism associated deglycase): score 0.30; ORPHANET; 0 papers
- UNC13A (unc-13 homolog A): score 0.30; CTD; 1 papers
- SCFD1 (sec1 family domain containing 1): score 0.30; CTD; 1 papers
- TARDBP (TAR DNA binding protein): score 0.30; CTD; 6 papers
- CHMP2B (charged multivesicular body protein 2B): score 0.30; CTD; 1 papers
- TNFRSF21 (TNF receptor superfamily member 21): score 0.30; CTD; 1 papers
- DBR1 (debranching RNA lariats 1): score 0.30; CTD; 1 papers
- CAMK1G (calcium/calmodulin dependent protein kinase IG): score 0.30; CTD; 1 papers

Disease: Amyotrophic Lateral Sclerosis, Guam Form
UMLS: C0543859
